GO term: triacylglycerol lipase activity
Species: Macaca mulatta
Database: Gene Ontology annotations
Description: Catalysis of the reaction: a triacylglycerol + H2O = a diacylglycerol + a fatty acid + H+.
Identifier: GO:0004806
Synonyms: TAG activity; triglyceride lipase activity
Parent terms: is a lipase activity; is a carboxylic ester hydrolase activity
Child terms with annotated genes: lipoprotein lipase activity (8)
Aspect: molecular function
Evidence codes: IBA biological aspect of ancestor; IEA electronic annotation

Genes annotated directly (3):
- DAGLB (diacylglycerol lipase beta): enables, IEA; IBA
- PNPLA4 (patatin like phospholipase domain containing 4): enables, IEA; IBA
- PNPLA5 (patatin like phospholipase domain containing 5): enables, IEA; IBA

Genes annotated directly: enables, IEA (8):
- LIPC (lipase C, hepatic type)
- LIPG (lipase G, endothelial type)
- LPL (lipoprotein lipase)
- PLB1 (phospholipase B1)
- PNLIP (pancreatic lipase)
- PNLIPRP1 (pancreatic lipase related protein 1)
- PNLIPRP2 (pancreatic lipase related protein 2)
- PNLIPRP3 (pancreatic lipase related protein 3)

Genes annotated directly: enables, IBA; IEA (6):
- DDHD2 (DDHD domain containing 2)
- CEL (carboxyl ester lipase)
- PNPLA2 (patatin like phospholipase domain containing 2)
- LIPE (lipase E, hormone sensitive type)
- PNPLA3 (patatin like phospholipase domain containing 3)
- LIPF (lipase F, gastric type)

Further genes annotated to more specific terms (1):
DAGLA
